Organism: Homo sapiens
Source: miEAA, miRPathDB Reactome mature

microRNAs (7):
hsa-miR-193b-3p hsa-miR-378a-3p hsa-miR-16-5p hsa-miR-200c-5p hsa-miR-550a-3p hsa-miR-186-5p hsa-miR-92a-3p

microRNA set: Centrosome maturation
